# retinoic acid 4-hydroxylase activity

Organism: Homo sapiens
Source: Gene Ontology annotations
Aspect: molecular function
Evidence codes: IDA direct assay; IEA electronic annotation; TAS traceable author statement

Catalysis of the conversion of retinoic acid to 4-hydroxy-retinoic acid.

Genes annotated directly (10):
- CYP26A1 (cytochrome P450 family 26 subfamily A member 1): enables, IDA PMID:10823918; IDA PMID:9228017; IDA PMID:9716180; TAS; 1 more
- CYP26B1 (cytochrome P450 family 26 subfamily B member 1): enables, IDA PMID:10823918; TAS; IEA
- CYP26C1 (cytochrome P450 family 26 subfamily C member 1): enables, IDA PMID:14532297; TAS; IEA
- CYP2C18 (cytochrome P450 family 2 subfamily C member 18): enables, IDA PMID:11093772
- CYP2C8 (cytochrome P450 family 2 subfamily C member 8): enables, IDA PMID:11093772
- CYP2S1 (cytochrome P450 family 2 subfamily S member 1): enables, TAS
- CYP2W1 (cytochrome P450 family 2 subfamily W member 1): enables, IDA PMID:26936974
- CYP3A4 (cytochrome P450 family 3 subfamily A member 4): enables, IDA PMID:11093772; IEA
- CYP3A5 (cytochrome P450 family 3 subfamily A member 5): enables, IDA PMID:11093772; IEA
- CYP3A7 (cytochrome P450 family 3 subfamily A member 7): enables, IDA PMID:11093772

Identifier: GO:0008401
Parent terms: is a monooxygenase activity; is a oxidoreductase activity, acting on paired donors, with incorporation or reduction of molecular oxygen
Child terms with annotated genes: all-trans retinoic acid 4-hydrolase activity (1)
